# interleukin-35 complex

Organism: Macaca mulatta
Source: Gene Ontology annotations
Aspect: cellular component
Evidence codes: IEA electronic annotation

A protein complex that is composed of an interleukin-12 alpha subunit (p35, product of the IL12A gene) and an EBI3 subunit and is secreted into the extracellular space.

Genes annotated directly (1):
- IL12A (interleukin 12A): part of, IEA

Identifier: GO:0070745
Synonyms: IL-35 complex
Parent terms: is a extracellular protein-containing complex
